# response to blue light (GO:0009637)

Organism: Mus musculus
Source: miEAA, GO Annotations indirect mature

microRNAs (8):
- mmu-miR-3106-5p
- mmu-miR-1195
- mmu-miR-3089-5p
- mmu-miR-713
- mmu-miR-546
- mmu-miR-679-5p
- mmu-miR-24-3p
- mmu-miR-9-5p
